MP_INCREASED_GLYCOGEN_LEVEL
Mus musculus, MSigDB 2026.2.Mm, Mammalian Phenotype Ontology

greater than the normal concentration of this readily converted carbohydrate reserve, found in most tissues of the body, especially liver and muscle

Exact source: MP:0005440

Members (58):
Mlxipl, Ckm, Gnmt, Khk, Mir92b, Dhtkd1, Agl, Atxn2, Calr, Lpin1, Pnpla2, Lifr, Afp, Dnajc15, Phkb, Gyg1, Gbe1, Tub, Lepr, Stk40, Gjb1, Phka1, Epm2a, Pygl, Hsd11b1,
Mss51, Prkag2, Man2c1, Pfkm, Adra1b, Rcn3, Gaa, Hprt1, Cxadr, Gabarapl1, Acacb, Fnip1, Slc37a4, Cthrc1, Fgf21, Pygm, Nhlrc1, Lmod3, Gsk3a, Crebbp, H6pd, G6pc1, Eif2ak3, Scg5, Aida,
Grb10, Fstl1, Ncoa3, Pfkfb2, Serac1, Pnpla7, Cav1, Lamp2
